GO term: olfactory receptor activity
Species: Danio rerio
Database: Gene Ontology annotations
Description: Combining with an odorant and transmitting the signal from one side of the membrane to the other to initiate a change in cell activity in response to detection of smell.
Identifier: GO:0004984
Synonyms: odorant receptor activity
Parent terms: is a transmembrane signaling receptor activity
Aspect: molecular function
Evidence codes: IBA biological aspect of ancestor; IDA direct assay; IEA electronic annotation; IMP mutant phenotype

Genes annotated directly (2):
- taar13c (trace amine associated receptor 13c): enables, IDA PMID:27323929
- vmn2r1 (vomeronasal 2, receptor 1): enables, IMP PMID:24048853; IBA

Genes annotated directly: enables, IEA; IBA (79):
or109-6, or71aq1, or62a2, or30bt3, or80a6, or80a5, or60a1, or61c2, or62c4, or30bx1, or70a13, or30by1, or42e2, or61c3, or55a2, or61a1, or55a1, or63b1, or30bt1, or30bu1, or80a7, or42a6, or70a3, or40a1, or42a1,
or70a14, or61b1, or71at1, or55a3, or70b1, or41a1, or62b4, or64d1, or62a3, or71ar1, or80a1, or42a2, or62c2, or80a4, or64a1, or41a3, or55d1, or61c1, or62b5, or42a5, or62b2, or62b3, or80a3, or64b4, or62a1,
or80a2, or64b1, or6at1, or80a9, or42e3, or64g2, or70a16, or62c1, or64f1, or30bt5, or71as2, or42a4, or71as1, or64e1, or21.49, or70a11, or70a4, or62c6, or80a11, or70a15, or70a5, or42b2, or80a13, or80a8, or64b3,
or70a7, or42d2, or71aq2, or42b1

Genes annotated directly: enables, IEA (19):
or30bw1, or30by2, or41a2, or42a7, or42a8, or42a9, or42c1, or42d1, or42d3, or55a4, or55c1, or62b1, or62c5, or63b2, or63h1, or64c1, or64g1, or70a8, or80a10

Genes annotated directly: enables, IBA (13):
zgc:194312 or92a4 or90d2 or91a1 si:dkey-92k1.9 or95a1 or91a3 or92a7 or90a1 or90d3 or90b2 or92a2 or90j1
